alcohol metabolic process
Arabidopsis thaliana, Gene Ontology annotations

The chemical reactions and pathways involving alcohols, any of a class of compounds containing one or more hydroxyl groups attached to a saturated carbon atom.

Identifier: GO:0006066
Synonyms: alcohol metabolism
Parent terms: is a small molecule metabolic process
Child terms with annotated genes: polyprenol metabolic process (12); polyol metabolic process (60); primary alcohol metabolic process (16); alcohol catabolic process (22); alcohol biosynthetic process (59); tertiary alcohol metabolic process (28); secondary alcohol metabolic process (12); fatty alcohol metabolic process (5)
Aspect: biological process
Evidence codes: IDA direct assay

Genes annotated directly (1):
- FAO3 (fatty alcohol oxidase 3): involved in, IDA PMID:18396913

Further genes annotated to more specific terms (127):
- ITPK4 (inositol 1,3,4-trisphosphate 5/6-kinase 4)
- CVP2 (DNAse I-like superfamily protein)
- MIOX2 (myo-inositol oxygenase 2)
- IMPL1 (myo-inositol monophosphatase like 1)
- IMPL2 (inositol monophosphatase family protein)
- AT5G58980 (Neutral/alkaline non-lysosomal ceramidase)
- XERICO (RING/U-box superfamily protein)
- SDP6 (FAD-dependent oxidoreductase family protein)
- IP5PII (myo-inositol polyphosphate 5-phosphatase 2)
- MIPS3 (myo-inositol-1-phosphate synthase 3)
- UGT71C3 (UDP-glucosyl transferase 71C3)
- AT2G29710 (UDP-Glycosyltransferase superfamily protein)
- FOLK (Phosphatidate cytidylyltransferase family protein)
- ABA2 (NAD(P)-binding Rossmann-fold superfamily protein)
- AT5G14590 (Isocitrate/isopropylmalate dehydrogenase family protein)
- MIPS1 (myo-inositol-1-phosphate synthase 1)
- ACO1
- MIOX1 (myo-inositol oxygenase 1)
- AT5G17380 (Thiamine pyrophosphate dependent pyruvate decarboxylase family protein)
- UGT71B6 (UDP-glucosyl transferase 71B6)
- AT1G48430 (Dihydroxyacetone kinase)
- NUDX13 (nudix hydrolase homolog 13)
- SPHK1 (sphingosine kinase 1)
- GLCAK (glucuronokinase G)
- CYP707A1 (cytochrome P450, family 707, subfamily A, polypeptide 1)
- cPT5 (Undecaprenyl pyrophosphate synthetase family protein)
- ABA3 (molybdenum cofactor sulfurase (LOS5) (ABA3))
- TPK1 (thiamine pyrophosphokinase1)
- AT5G60760 (P-loop containing nucleoside triphosphate hydrolases superfamily protein)
- AT2G23400 (Undecaprenyl pyrophosphate synthetase family protein)
- CYP707A2 (cytochrome P450, family 707, subfamily A, polypeptide 2)
- cPT1 (Undecaprenyl pyrophosphate synthetase family protein)
- cICDH (cytosolic NADP+-dependent isocitrate dehydrogenase)
- MIOX4 (myo-inositol oxygenase 4)
- CYP707A4 (cytochrome P450, family 707, subfamily A, polypeptide 4)
- LCB1 (long-chain base1)
- IPK2a (inositol polyphosphate kinase 2 alpha)
- LCBK2 (Diacylglycerol kinase family protein)
- UGT71C4 (UDP-glucosyl transferase 71C4)
- IDH-III (isocitrate dehydrogenase III)
- MIOX5 (myo-inositol oxygenase 5)
- UGT71C2 (UDP-glucosyl transferase 71C2)
- GS1 (Haloacid dehalogenase-like hydrolase (HAD) superfamily protein)
- TPK2 (thiamine pyrophosphokinase 2)
- PES2 (Esterase/lipase/thioesterase family protein)
- IP5PI (inositol polyphosphate 5-phosphatase I)
- NUDT4 (nudix hydrolase homolog 4)
- AT2G38010 (Neutral/alkaline non-lysosomal ceramidase)
- CPT (cis-prenyltransferase)
- ITPK1 (Inositol 1,3,4-trisphosphate 5/6-kinase family protein)
- ICDH (isocitrate dehydrogenase)
- AT3G17770 (Dihydroxyacetone kinase)
- AT1G29810 (Transcriptional coactivator/pterin dehydratase)
- IDH2 (isocitrate dehydrogenase subunit 2)
- Mik (pfkB-like carbohydrate kinase family protein)
- AT4G36770 (UDP-Glycosyltransferase superfamily protein)
- UGT71D1 (UDP-glucosyl transferase 71D1)
- AAO3 (abscisic aldehyde oxidase 3)
- FLDH (NAD(P)-binding Rossmann-fold superfamily protein)
- TIM (triosephosphate isomerase)
- VTC4 (Inositol monophosphatase family protein)
- NUDT21 (nudix hydrolase homolog 21)
- AT1G58643 (Inositol-pentakisphosphate 2-kinase family protein)
- POP2 (Pyridoxal phosphate (PLP)-dependent transferases superfamily protein)
- IPK1 (inositol-pentakisphosphate 2-kinase 1)
- NCED9 (nine-cis-epoxycarotenoid dioxygenase 9)
- AT5G51970 (GroES-like zinc-binding alcohol dehydrogenase family protein)
- AT5G58784 (Undecaprenyl pyrophosphate synthetase family protein)
- LCB2 (long chain base2)
- AT5G51110 (Transcriptional coactivator/pterin dehydratase)
- cPT9 (Undecaprenyl pyrophosphate synthetase family protein)
- BGLU18 (beta glucosidase 18)
- IPK2BETA (inositol polyphosphate kinase 2 beta)
- AT1G72590 (3-oxo-5-alpha-steroid 4-dehydrogenase family protein)
- MS2
- NUDT18 (nudix hydrolase homolog 18)
- FAAH (fatty acid amide hydrolase)
- 5PTASE13 (Endonuclease/exonuclease/phosphatase family protein)
- THIC (thiaminC)
- cPT4 (Undecaprenyl pyrophosphate synthetase family protein)
- AT1G78620 (integral membrane protein (Protein of unknown function DUF92, transmembrane))
- GPP1 (glycerol-3-phosphatase 1)
- SPHK2 (Diacylglycerol kinase family protein)
- ABA1 (zeaxanthin epoxidase (ZEP) (ABA1))
- 5PTase14 (endonuclease/exonuclease/phosphatase family protein)
- NCED2 (nine-cis-epoxycarotenoid dioxygenase 2)
- EMB1075 (Pyridoxal phosphate (PLP)-dependent transferases superfamily protein)
- THI1 (thiazole biosynthetic enzyme, chloroplast (ARA6) (THI1) (THI4))
- AT5G32470 (heme oxygenase-like, multi-helical)
- PHYB (phytochrome B)
- UGT71C5 (UDP-glucosyl transferase 71C5)
- NHO1 (Actin-like ATPase superfamily protein)
- ACO2
- IDH1 (isocitrate dehydrogenase 1)
- 5PTase12 (Endonuclease/exonuclease/phosphatase family protein)
- AT3G48790 (Pyridoxal phosphate (PLP)-dependent transferases superfamily protein)
- MIPS2 (myo-inositol-1-phosphate synthase 2)
- NUDT16 (nudix hydrolase homolog 16)
- IDH-V (isocitrate dehydrogenase V)
- AT1G07380 (Neutral/alkaline non-lysosomal ceramidase)
- cPT8 (Undecaprenyl pyrophosphate synthetase family protein)
- NUDT17 (nudix hydrolase homolog 17)
- NCED3 (nine-cis-epoxycarotenoid dioxygenase 3)
- AT3G24030 (hydroxyethylthiazole kinase family protein)
- ABA4 (abscisic acid (aba)-deficient 4)
- AT3G07270 (GTP cyclohydrolase I)
- cPT6 (Undecaprenyl pyrophosphate synthetase family protein)
- TH1 (thiamine biosynthesis protein)
- AT4G33770 (Inositol 1,3,4-trisphosphate 5/6-kinase family protein)
- SPT1 (serine palmitoyltransferase 1)
- AT5G15070 (Phosphoglycerate mutase-like family protein)
- UGT71C1 (UDP-glucosyl transferase 71C1)
- AT4G29530 (Pyridoxal phosphate phosphatase-related protein)
- IDH-IV (isocitrate dehydrogenase IV)
- AT1G59312 (Inositol-pentakisphosphate 2-kinase family protein)
- NUDT12 (nudix hydrolase homolog 12)
- AT5G11240 (transducin family protein / WD-40 repeat family protein)
- NCED6 (nine-cis-epoxycarotenoid dioxygenase 6)
- ACO3 (aconitase 3)
- REF6 (relative of early flowering 6)
- PES1 (Esterase/lipase/thioesterase family protein)
- AT3G01310 (Phosphoglycerate mutase-like family protein)
- AT4G08170 (Inositol 1,3,4-trisphosphate 5/6-kinase family protein)
- IDH-VI (isocitrate dehydrogenase VI)
- CYP707A3 (cytochrome P450, family 707, subfamily A, polypeptide 3)
- NCED5 (nine-cis-epoxycarotenoid dioxygenase 5)
- AT1G58936 (Inositol-pentakisphosphate 2-kinase family protein)
